# Immediate Hypersensitivity

Organism: Mus musculus
Source: Rat Genome Database disease ontology annotations
Further genes annotated only to more specific terms: 795
Evidence codes: EXP inferred from experiment; IMP mutant phenotype; ISO sequence orthology

Hypersensitivity reactions which occur within minutes of exposure to challenging antigen due to the release of histamine which follows the antigen-antibody reaction and causes smooth muscle contraction and increased vascular permeability.

Genes annotated directly (20):
- Arg1 (arginase, liver): ISO PMID:16387594
- Arg2 (arginase type II): ISO PMID:16387594
- Ccl11 (C-C motif chemokine ligand 11): ISO PMID:15823807
- Ccl5 (C-C motif chemokine ligand 5): ISO PMID:15823807
- Dennd1b (DENN domain containing 1B): ISO PMID:28668455
- Dhodh (dihydroorotate dehydrogenase): ISO PMID:9918599
- Egfr (epidermal growth factor receptor): ISO PMID:20357714
- Egr1 (early growth response 1): IMP PMID:19188657
- Fcer2a (Fc receptor, IgE, low affinity II, alpha polypeptide): ISO from CTD PMID:22967010
- Il10 (interleukin 10): ISO from CTD PMID:20485159
- Il13 (interleukin 13): ISO PMID:16024972; ISO from CTD PMID:20485159
- Il18 (interleukin 18): ISO from CTD PMID:22967010
- Il33 (interleukin 33): ISO from CTD PMID:22967010
- Il4 (interleukin 4): ISO from CTD PMID:12755381
- Il4ra (interleukin 4 receptor, alpha): EXP from CTD PMID:20485159
- Ms4a2 (membrane-spanning 4-domains, subfamily A, member 2): ISO from CTD PMID:20485159; ISO PMID:8817330 | susceptibility, ISO PMID:8817330
- Pla2g7 (phospholipase A2, group VII (platelet-activating factor acetylhydrolase, plasma)): ISO from CTD PMID:10733466
- Rora (RAR-related orphan receptor alpha): ISO PMID:30539779
- Selp (selectin, platelet): ISO PMID:12929084
- Spink5 (serine peptidase inhibitor, Kazal type 5): ISO PMID:11544479

Identifier: DOID:9002850
Synonyms: Atopic Hypersensitivity; IgE Mediated Hypersensitivity; Type I Hypersensitivity
Parent terms: is a allergic disease
Child terms with annotated genes: respiratory allergy (734); allergic conjunctivitis (29); eosinophilic esophagitis (14); urticaria (50); food allergy (24); atopic dermatitis (137); Anaphylaxis (17)
